hsa-miR-5699-5p
Homo sapiens, DIANA-TarBase v9

Targets supported by HITS-CLIP (50):
MIDN, CCT7, FKBP1B, RXRB, KLF7, OGA, NR1D2, SLC17A6, ELAVL3, DYRK1A, SERINC1, GGA2, ZC3H18, ENSG00000291303, DDX6, SNAI2, CELF2, PSMA4, EHBP1, PTGFRN, SON, ZBTB20, NONO, PRRC2B, CCNI,
CSNK2A2, DIP2A, LARP1, FAM131B, CPA2, MFSD2B, TYMS, GCH1, RNF152, ELL2, RBM23, FAM117B, C6orf163, MTHFD2, FBXW7, SEC16A, USP47, DCX, FAM168A, GRM3, RPS5, MYO10, CASK, NEDD4L, ZBTB14
